Organism: Homo sapiens
Source: Human Phenotype Ontology gene annotations

Genes with this phenotype in their diseases (38):
- EMX2 (empty spiracles homeobox 2): Kallmann syndrome (ORPHA:478, occasional)
- CLEC7A (C-type lectin domain containing 7A): Chronic mucocutaneous candidiasis (ORPHA:1334, frequent)
- FGFR1 (fibroblast growth factor receptor 1): Kallmann syndrome (ORPHA:478, occasional)
- NDNF (neuron derived neurotrophic factor): Kallmann syndrome (ORPHA:478, occasional)
- CDH23 (cadherin related 23): Prolactinoma (ORPHA:2965, frequent)
- WDR11 (WD repeat domain 11): Kallmann syndrome (ORPHA:478, occasional)
- TACR3 (tachykinin receptor 3): Kallmann syndrome (ORPHA:478, occasional)
- PROK2 (prokineticin 2): Kallmann syndrome (ORPHA:478, occasional)
- CCR6 (C-C motif chemokine receptor 6): Diffuse cutaneous systemic sclerosis (ORPHA:220393, frequent)
- FZD2 (frizzled class receptor 2): autosomal dominant omodysplasia (OMIM:164745, 1/2)
- HS6ST1 (heparan sulfate 6-O-sulfotransferase 1): Kallmann syndrome (ORPHA:478, occasional)
- CAV1 (caveolin 1): Diffuse cutaneous systemic sclerosis (ORPHA:220393, frequent)
- TRAF3IP2 (TRAF3 interacting protein 2): Chronic mucocutaneous candidiasis (ORPHA:1334, frequent)
- IL17RD (interleukin 17 receptor D): Kallmann syndrome (ORPHA:478, occasional)
- CHD7 (chromodomain helicase DNA binding protein 7): Kallmann syndrome (ORPHA:478, occasional)
- IRF5 (interferon regulatory factor 5): Diffuse cutaneous systemic sclerosis (ORPHA:220393, frequent)
- ANOS1 (anosmin 1): Kallmann syndrome (ORPHA:478, occasional)
- FGF17 (fibroblast growth factor 17): Kallmann syndrome (ORPHA:478, occasional)
- HLA-B (major histocompatibility complex, class I, B): Stevens-Johnson syndrome (ORPHA:36426, occasional)
- HLA-DRB1 (major histocompatibility complex, class II, DR beta 1): Diffuse cutaneous systemic sclerosis (ORPHA:220393, frequent)
- PROKR2 (prokineticin receptor 2): Kallmann syndrome (ORPHA:478, occasional)
- IKZF1 (IKAROS family zinc finger 1): Stevens-Johnson syndrome (ORPHA:36426, occasional)
- FEZF1 (FEZ family zinc finger 1): Kallmann syndrome (ORPHA:478, occasional)
- SEMA3A (semaphorin 3A): Kallmann syndrome (ORPHA:478, occasional)
- CCN2 (cellular communication network factor 2): Diffuse cutaneous systemic sclerosis (ORPHA:220393, frequent)
- AIP (AHR interacting HSP90 co-chaperone): Prolactinoma (ORPHA:2965, frequent)
- MEN1 (menin 1): Prolactinoma (ORPHA:2965, frequent)
- IL17F (interleukin 17F): Chronic mucocutaneous candidiasis (ORPHA:1334, frequent)
- FGF8 (fibroblast growth factor 8): Kallmann syndrome (ORPHA:478, occasional)
- SPRY4 (sprouty RTK signaling antagonist 4): Kallmann syndrome (ORPHA:478, occasional)
- IL17RA (interleukin 17 receptor A): Chronic mucocutaneous candidiasis (ORPHA:1334, frequent)
- IL17RC (interleukin 17 receptor C): Chronic mucocutaneous candidiasis (ORPHA:1334, frequent)
- HESX1 (HESX homeobox 1): Kallmann syndrome (ORPHA:478, occasional)
- CCDC141 (coiled-coil domain containing 141): Kallmann syndrome (ORPHA:478, occasional)
- SOX10 (SRY-box transcription factor 10): Kallmann syndrome (ORPHA:478, occasional)
- FLRT3 (fibronectin leucine rich transmembrane protein 3): Kallmann syndrome (ORPHA:478, occasional)
- DUSP6 (dual specificity phosphatase 6): Kallmann syndrome (ORPHA:478, occasional)
- DCC (DCC netrin 1 receptor): Kallmann syndrome (ORPHA:478, occasional)

Phenotype: Dyspareunia
Recurrent or persistent genital pain associated with sexual intercourse.
Identifier: HP:0030016
Parent terms: is a Abnormality of reproductive system physiology
